# tRNA 3'-terminal CCA addition

Organism: Canis lupus familiaris
Source: Gene Ontology annotations
Aspect: biological process
Evidence codes: IBA biological aspect of ancestor; IEA electronic annotation

Post-transcriptional addition of the terminal 3' CCA sequence to a tRNA which does not encode this sequence within the primary transcript. CCA addition proceeds by the sequential addition of CTP, CTP, and then ATP to the 3' end of the tRNA, yielding a diphosphate with each nucleotide addition.

Genes annotated directly (3):
- TRMT10C (tRNA methyltransferase 10C, mitochondrial RNase P subunit): involved in, IEA
- HSD17B10 (hydroxysteroid 17-beta dehydrogenase 10): involved in, IEA
- TRNT1 (tRNA nucleotidyl transferase 1): involved in, IBA; IEA

Identifier: GO:0001680
Parent terms: is a tRNA 3'-end processing
